Gene list: MP:0004153 increased renal tubule apoptosis
Species: Mus musculus
Database: Enrichr library MGI Mammalian Phenotype 2017
Set type: genes associated with a phenotype

Genes (11):
Cd59a, Dcn, Glis2, Hells, Lrrk2, Mafb, Nos3, Pkhd1, Rrm2b, Tfap2b, Trpv5
